Phenotype: Lip freckle
Species: Homo sapiens
Database: Human Phenotype Ontology gene annotations
Description: Increased focal pigmentation of the vermilion of the lips.
Identifier: HP:0010798
Synonyms: Ephelis of lip; Labial lentigo; Lip lentigo
Parent terms: is a Abnormal lip morphology

Genes with this phenotype in their diseases (1):
- PRKAR1A (protein kinase cAMP-dependent type I regulatory subunit alpha): Carney complex, type 1 (OMIM:160980, 1/1)
